Ovarian failure
Homo sapiens, DisGeNET, all sources

UMLS: C0747102
Class: Disease or Syndrome

Score below 0.1, mostly text-mined (39):
FMR1, NR5A1, GDF9, BMP15, AARS2, FSHR, BRD2, ESR2, GNRH1, AGT, AHR, AMH, AIRE, FOXL2, CTNNB1, DAZL, FOXO3, GABPA, GALT, HTC2, IGF1, INHA, LMNA, SMAD1, NFE2L2,
MAPK8, SSB, PRDX2, TGFBR3, TNF, CLPP, ATG7, SETX, CPEB1, ATG9A, MCM8, SYCE1, MCM9, MIR144
